# L-DOPA binding (GO:0072544)

Organism: Homo sapiens
Source: miEAA, GO Annotations indirect mature

microRNAs (1):
- hsa-miR-148b-3p
